# EGFR1

Organism: Mus musculus
Source: NetPath, Enrichment Map gene sets
Note: members projected from human orthologs

Genes (395):
Abl1, Abl2, Acp1, Actb, Actn1, Actn4, Actr2, Actr3, Adam17, Adam9, Afap1l2, Ahcyl1, Ahnak, Alb, Aldoa, Anks1, Antxr1, Anxa1, Anxa4, Ap2a1, Ap2b1, Ap2s1, Aplp2, App, Appl1,
Appl2, Araf, Arap1, Arf4, Arhgap32, Arhgap35, Arhgap42, Arhgap5, Arhgef4, Arhgef7, Asap1, Asap3, Atp1a1, Atp5f1c, Atxn2, Axl, Bad, Baiap2, Baiap2l1, Bcar3, Bcl2, Braf, Caskin2, Casp9, Cav1,
Cav2, Cavin1, Cavin2, Cblb, Cblc, Cc2d1a, Cd59b, Cdh1, Cdh2, Cdh3, Cdk1, Cdk2, Cdk5, Cdv3, Cebpa, Cebpb, Cfl1, Clta, Cltc, Col17a1, Creb1, Crim1, Crk, Crkl, Csk,
Cstb, Ctbp1, Ctnnal1, Ctnnd1, Cttn, Cyld, Cysrt1, Dab2, Dapp1, Dcbld2, Ddx3x, Ddx6, Dlg3, Dock1, Dock4, Dok1, Dok2, Dsg2, Dsp, Dynll1, Dyrk1a, Dyrk1b, Dyrk3, Dyrk4, Eef1a2,
Efnb2, Egf, Egfr, Eif4ebp1, Eif4g1, Elf3, Elk1, Elk4, Elmo2, Eno1b, Ensa, Epha1, Epha2, Epha4, Ephb1, Ephb2, Ephb3, Ephb4, Epn1, Epn3, Eppk1, Eps15l1, Erbb2, Erbb3, Erbin,
Errfi1, Esyt1, Etl4, Flnb, Flot1, Fos, Foxo1, Foxo4, Frk, Frs2, Frs3, Fyn, Gab1, Garem1, Git1, Git2, Gja1, Gprc5a, Grb10, Grb14, Grb7, Gsk3a, Gsk3b, Gsn, H3c8,
Hat1, Hdac1, Hip1, Hipk2, Hipk3, Hnrnpa1, Hnrnpdl, Hnrnpr, Hras, Htt, Huwe1, Il17rd, Inppl1, Insr, Iqgap1, Irs2, Itch, Itga3, Itgb1, Itgb4, Itsn2, Jak1, Jak2, Jun, Jund,
Jup, Khdrbs1, Kirrel1, Kit, Klf11, Kras, Krt17, Krt18, Krt5, Krt6a, Krt7, Krt8, Laptm4a, Lck, Ldha, Ldlr, Limd1, Lpp, Lsr, Lyn, Magi1, Map2k1, Map2k2, Map2k3, Map2k7,
Map3k14, Map3k3, Map3k4, Map4k5, Mapk1, Mapk14, Mapk7, Mapk8, Mapk9, Marveld2, Mcf2, Met, Mink1, Mprip, Mpzl1, mt-Co2, Mta2, Mtor, Mvp, Myc, Myh9, Myl12b, Myo6, Nck1, Nck2,
Ncoa3, Nectin1, Nedd9, Nfkb1, Nos3, Otud6b, Pak1, Pard3, Pdcd6ip, Pdgfrb, Pdlim1, Pdlim4, Pdpk1, Pdzd11, Pebp1, Pfn1, Pgam1, Phldb2, Phlpp1, Phpt1, Pias3, Pik3c2b, Pik3ca, Pik3cb, Pik3cd,
Pik3cg, Pik3r1, Pik3r2, Pkm, Pkn2, Pkp2, Pkp3, Pkp4, Plcg1, Plcg2, Pld1, Pld2, Plec, Plekha5, Plekha6, Plekhn1, Plscr1, Ppp1r14b, Prkaa1, Prkaa2, Prkar1a, Prkca, Prkcd, Prkcg, Prkci,
Prkd1, Prkx, Prpf4b, Pten, Ptk2, Ptk2b, Ptpn1, Ptpn12, Ptpn18, Ptpn23, Ptpn6, Ptpra, Ptpre, Ptprf, Ptprk, Ptprr, Pttg1ip, Pygb, Rab5a, Rac1, Racgap1, Raf1, Ralb, Ralbp1, Ralgds,
Rbbp7, Rbck1, Rela, Reps2, Rgs16, Rhoa, Rictor, Rin1, Ripk1, Rps10, Rps27l, Rps6ka1, Rps6ka2, Rps6ka3, Rps6ka5, S100a10, S100a11, S100a14, Scamp3, Scrib, Sdc1, Sdc3, Sdc4, Sdcbp, Serpinb3d,
Sfpq, Sh2b1, Sh3bgrl, Sh3gl3, Sh3kbp1, Shb, Sirpa, Slc12a7, Slc25a5, Slc38a2, Slc5a5, Slitrk6, Smad2, Smad3, Smu1, Snca, Snrpd2, Snx33, Snx5, Socs1, Socs3, Sp1, Spart, Spry1, Spry2,
Spry3, Spry4, Sri, Stam, Stambp, Stat2, Stat5a, Stat5b, Stip1, Stk11, Stx4a, Tagln2, Tfg, Tfrc, Tgif1, Tjp2, Tkt, Tln1, Tnip1, Tnk2, Tns1, Tns2, Tns3, Tns4, Tollip,
Tom1l1, Tom1l2, Trip6, Trp53, Tyk2, Ubash3b, Usp31, Usp6nl, Vasp, Vav1, Vav2, Vcl, Vim, Wasl, Wbp2, Ywhab, Ywhaz, Zdhhc5, Zfyve16, Zpr1
